# RED BLOOD CELL TRAITS

Organism: Homo sapiens
Source: Enrichr library GWAS Catalog 2025
Set type: genes mapped to variants associated with a trait
Resource: https://www.ebi.ac.uk/gwas

Genes (75):
- ABO (ABO, alpha 1-3-N-acetylgalactosaminyltransferase and alpha 1-3-galactosyltransferase)
- ACOXL (acyl-CoA oxidase like)
- ACTL6B (actin like 6B)
- ATP5PO (ATP synthase peripheral stalk subunit OSCP)
- ATXN2 (ataxin 2)
- BCL11A (BCL11 transcription factor A)
- CACNA1C (calcium voltage-gated channel subunit alpha1 C)
- CALR (calreticulin)
- CCND2 (cyclin D2)
- CCND3 (cyclin D3)
- CD164 (CD164 molecule)
- CIMAP1B (ciliary microtubule associated protein 1B)
- CITED2 (Cbp/p300 interacting transactivator with ED-rich tail 2)
- CTAG2 (cancer/testis antigen 2)
- DECR1 (2,4-dienoyl-CoA reductase 1)
- DENND4A (DENN domain containing 4A)
- EIF5 (eukaryotic translation initiation factor 5)
- F8 (coagulation factor VIII)
- FAM234A (family with sequence similarity 234 member A)
- FAM3A (FAM3 metabolism regulating signaling molecule A)
- FARSA (phenylalanyl-tRNA synthetase subunit alpha)
- FBXO7 (F-box protein 7)
- FNTB (farnesyltransferase, CAAX box, subunit beta)
- G6PD (glucose-6-phosphate dehydrogenase)
- HACD3 (3-hydroxyacyl-CoA dehydratase 3)
- HBS1L (HBS1 like translational GTPase)
- HEYL (hes related family bHLH transcription factor with YRPW motif like)
- HFE (homeostatic iron regulator)
- HK1 (hexokinase 1)
- IKZF1 (IKAROS family zinc finger 1)
- KCTD17 (potassium channel tetramerization domain containing 17)
- KIF22 (kinesin family member 22)
- KIT (KIT proto-oncogene, receptor tyrosine kinase)
- KITLG (KIT ligand)
- LIPC (lipase C, hepatic type)
- LMF1 (lipase maturation factor 1)
- MARCHF8 (membrane associated ring-CH-type finger 8)
- MAX (MYC associated transcriptional regulator X)
- MECP2 (methyl-CpG binding protein 2)
- MPG (N-methylpurine DNA glycosylase)
- MPP1 (MAGUK p55 scaffold protein 1)
- MYB (MYB proto-oncogene, transcription factor)
- NCAPH2 (non-SMC condensin II complex subunit H2)
- NKX2-3 (NK2 homeobox 3)
- NME4 (NME/NM23 nucleoside diphosphate kinase 4)
- NPRL3 (NPR3 like, GATOR1 complex subunit)
- NRG4 (neuregulin 4)
- NUDT19 (nudix hydrolase 19)
- OR10Z1 (olfactory receptor family 10 subfamily Z member 1)
- OR6Y1 (olfactory receptor family 6 subfamily Y member 1)
- PIEZO1 (piezo type mechanosensitive ion channel component 1 (Er blood group))
- POLR3K (RNA polymerase III subunit K)
- PRKAG2 (protein kinase AMP-activated non-catalytic subunit gamma 2)
- PRKCE (protein kinase C epsilon)
- RASA2 (RAS p21 protein activator 2)
- RBM38 (RNA binding motif protein 38)
- RCL1 (RNA terminal phosphate cyclase like 1)
- RHOT2 (ras homolog family member T2)
- SCO2 (synthesis of cytochrome C oxidase 2)
- SH2B3 (SH2B adaptor protein 3)
- SLC17A1 (solute carrier family 17 member 1)
- SLC17A3 (solute carrier family 17 member 3)
- SMOC1 (SPARC related modular calcium binding 1)
- SPTA1 (spectrin alpha, erythrocytic 1)
- SYCE2 (synaptonemal complex central element protein 2)
- TFR2 (transferrin receptor 2)
- TFRC (transferrin receptor)
- THRB (thyroid hormone receptor beta)
- TKTL1 (transketolase like 1)
- TMPRSS6 (transmembrane serine protease 6)
- TRIM58 (tripartite motif containing 58)
- TYMP (thymidine phosphorylase)
- UBE2L3 (ubiquitin conjugating enzyme E2 L3)
- WDR90 (WD repeat domain 90)
- YDJC (YdjC chitooligosaccharide deacetylase homolog)
